Coxsackievirus A8 VP1 protein
Homo sapiens, Enrichr library Virus-Host PPI P-HIPSTer 2020

Set type: human proteins that interact, or are predicted to interact, with a virus or viral protein
Resource: http://phipster.org/

Genes (38):
- EZR (ezrin)
- GSK3B (glycogen synthase kinase 3 beta)
- UBD (ubiquitin like modifier D)
- APP (amyloid beta precursor protein)
- BRCA1 (BRCA1 DNA repair associated)
- GRB2 (growth factor receptor bound protein 2)
- STAT3 (signal transducer and activator of transcription 3)
- LILRB1 (leukocyte immunoglobulin like receptor B1)
- STAT1 (signal transducer and activator of transcription 1)
- FASLG (Fas ligand)
- SIRT1 (sirtuin 1)
- NPM1 (nucleophosmin 1)
- SRC (SRC proto-oncogene, non-receptor tyrosine kinase)
- ATM (ATM serine/threonine kinase)
- ARHGEF4 (Rho guanine nucleotide exchange factor 4)
- ICAM1 (intercellular adhesion molecule 1)
- ATP1B1 (ATPase Na+/K+ transporting subunit beta 1)
- TRIM28 (tripartite motif containing 28)
- CSNK2A1 (casein kinase 2 alpha 1)
- SRPK2 (SRSF protein kinase 2)
- SQSTM1 (sequestosome 1)
- FN1 (fibronectin 1)
- ARRB2 (arrestin beta 2)
- VARS1 (valyl-tRNA synthetase 1)
- UBC (ubiquitin C)
- ESR1 (estrogen receptor 1)
- VCP (valosin containing protein)
- PFAS (phosphoribosylformylglycinamidine synthase)
- VCAM1 (vascular cell adhesion molecule 1)
- EP300 (EP300 lysine acetyltransferase)
- BAG3 (BAG cochaperone 3)
- JAK2 (Janus kinase 2)
- SMARCA4 (SWI/SNF related BAF chromatin remodeling complex subunit ATPase 4)
- RAD23B (RAD23 nucleotide excision repair protein B)
- DIAPH1 (diaphanous related formin 1)
- CD8A (CD8 subunit alpha)
- CBX5 (chromobox 5)
- B2M (beta-2-microglobulin)
